Organism: Mus musculus
Source: miEAA, GO Annotations indirect mature

microRNAs (1):
- mmu-miR-875-3p

microRNA set: negative regulation of establishment of blood-brain barrier (GO:0090212)
